GO term: mesoderm development
Species: Sus scrofa
Database: Gene Ontology annotations
Description: The process whose specific outcome is the progression of the mesoderm over time, from its formation to the mature structure. The mesoderm is the middle germ layer that develops into muscle, bone, cartilage, blood and connective tissue.
Identifier: GO:0007498
Parent terms: is a tissue development; is a animal gross anatomical part developmental process
Child terms with annotated genes: gonadal mesoderm development (1); mesoderm morphogenesis (20); paraxial mesoderm development (1); lateral mesoderm development (6); mesendoderm development (2)
Aspect: biological process
Evidence codes: IEA electronic annotation

Genes annotated directly (3):
- DLL4 (delta like canonical Notch ligand 4): involved in, IEA
- SMAD2 (SMAD family member 2): involved in, IEA
- NOG (noggin): involved in, IEA

Further genes annotated to more specific terms (25):
SIX2 ITGA2 AMH CRB2 ITGA8 TAF10 SMIM43 ITGA3 KDM6B TBX19 HMGA2 NODAL TGFB2 HOXA11 EOMES MESP1 SNAI1 FOXC1 AHDC1 ITGB3 MESP2 SMO ITGB1 MSGN1 SHH
